TG(24:1(15Z)/22:5(7Z,10Z,13Z,16Z,19Z)/22:2(13Z,16Z))
Homo sapiens, Harmonizome dataset HMDB Metabolites of Enzymes

Link: http://www.hmdb.ca/metabolites/HMDB52355
Set type: metabolite
Association: protein-metabolite associations by manual literature curation
Measurement: association by literature curation

Genes (34):
PNLIPRP1, PNPLA3, APOA4, MTTP, LIPF, LIPG, CPT1B, APOE, DGAT2, MOGAT3, CES1, LIPE, APOB, CD36, PLB1, APOA5, APOA1, LIPC, MGLL, CPT1A, CPT2, LIPA, APOC3, PNPLA4, PNLIPRP2,
LPL, CEL, MOGAT1, SLC27A1, P4HB, CETP, PNLIP, MOGAT2, DGAT1
